Organism: Mus musculus
Source: miEAA, GO Annotations indirect mature

microRNAs (1):
mmu-miR-124-3p

microRNA set: positive regulation of endoplasmic reticulum stress-induced eIF2 alpha dephosphorylation (GO:1903917)
